IXAZOMIB
Homo sapiens, Harmonizome dataset DGIdb Drug Targets 2026

Link: https://dgidb.org/results?searchType=drug&searchTerms=IXAZOMIB
Set type: drug
Association: protein-drug associations by data aggregation and curation
Measurement: association by data aggregation

Genes (41):
PSMD11, PSMD8, PSMD12, PSMD13, ADRM1, PSMC1, PSMC3, PSMD3, PSMC4, PSMC5, PSMC6, SEM1, PSMD6, PSMA1, PSMA2, PSMA7, PSMA5, PSMA8, PSMB4, PSMA6, PSMB10, PSMB11, PSMA3, PSMB6, PSMB7,
PSMB3, PSMD7, PSMA4, PSMD4, PSMD1, PSMD2, PSMB5, PSMC2, PSMB9, PSMB1, PSMB2, PSMB8, PSMD14, EML4, ALK, TP53
